# zymogen granule

Organism: Homo sapiens
Source: Harmonizome dataset COMPARTMENTS Curated Protein Localization Evidence Scores
Set type: cellular component
Association: protein-cellular component associations by integrating evidence from manual literature curation
Measurement: association by literature curation

A membrane-bounded, cytoplasmic secretory granule found in enzyme-secreting cells and visible by light microscopy. Contain zymogen, an inactive enzyme precursor, often of a digestive enzyme. (Gene Ontology, GO_0042588)

Genes (12):
CUZD1, DMBT1, TMED2, TMED10, RAB27B, KCNQ1, SRGN, RAB3D, SCAMP1, GNAI3, CLCA1, ZG16
